positive regulation of cellular component organization (GO:0051130)
Drosophila melanogaster, FlyEnrichr library GO Biological Process 2018

Set type: genes annotated to a Gene Ontology biological process

Genes (19):
AP-2alpha, Arf1, Cals, Chc, didum, ena, Lasp, Moe, mys, Nedd4, numb, Pak3, Sec71, shv, spz, Syx7, Tao, Top3beta, wdp
